Sclerosing hemangioma
Homo sapiens, DisGeNET, all sources

UMLS: C1509148
Class: Neoplastic Process

Score below 0.1, mostly text-mined (8):
NKX2-1, ESR1, ESR2, MTOR, HIF1A, STK11, TTF1, VEGFA
